Disease: fatal post-viral neurodegenerative disorder
Species: Homo sapiens
Database: GenCC gene-disease validity submissions
Identifier: MONDO:0018316

Genes (1):
- PRF1 (perforin 1): supportive (autosomal recessive, Orphanet) PMID:23443029
